# histone H3S10 kinase activity

Organism: Candidozyma auris
Source: Gene Ontology annotations
Aspect: molecular function
Evidence codes: IEA electronic annotation

Catalysis of the reaction: histone H3-serine (position 10) + ATP = histone H3-phosphoserine (position 10) + ADP. This reaction is the addition of a phosphate group to the serine residue at position 10 of histone H3.

Genes annotated directly (1):
- B9J08_001348: enables, IEA

Identifier: GO:0035175
Synonyms: histone kinase activity (H3-S10 specific); histone serine kinase activity (H3-S10 specific); histone-serine kinase activity (H3-S10 specific)
Parent terms: is a protein serine/threonine kinase activity; is a histone H3 kinase activity
